Organism: Homo sapiens
Source: DisGeNET, all sources
Class: Disease or Syndrome

Score 0.3 or more (8):
- NIPBL (NIPBL cohesin loading factor)
- RAD21 (RAD21 cohesin complex component)
- HDAC8 (histone deacetylase 8)
- SMC1A (structural maintenance of chromosomes 1A)
- SMC3 (structural maintenance of chromosomes 3)
- BRD4 (bromodomain containing 4)
- KMT2A (lysine methyltransferase 2A)
- SETD5 (SET domain containing 5)

Score 0.1 to 0.3 (10):
- PDS5A (PDS5 cohesin associated factor A)
- ATR (ATR checkpoint kinase)
- KRAS (KRas proto-oncogene, GTPase)
- PTPN11 (protein tyrosine phosphatase non-receptor type 11)
- RAF1 (Raf-1 proto-oncogene, serine/threonine kinase)
- RIT1 (Ras like without CAAX 1)
- SOS1 (SOS Ras/Rac guanine nucleotide exchange factor 1)
- LZTR1 (leucine zipper like post translational regulator 1)
- CPAP (centrosome assembly and centriole elongation protein)
- CEP63 (centrosomal protein 63)

Score below 0.1, mostly text-mined (30):
- CREBBP (CREB binding lysine acetyltransferase)
- GPT (glutamic--pyruvic transaminase)
- TNKS (tankyrase)
- ESCO2 (establishment of sister chromatid cohesion N-acetyltransferase 2)
- NAALADL2 (N-acetylated alpha-linked acidic dipeptidase like 2)
- ARSD (arylsulfatase D)
- CARS1 (cysteinyl-tRNA synthetase 1)
- CRABP2 (cellular retinoic acid binding protein 2)
- DDX11 (DEAD/H-box helicase 11)
- EP300 (EP300 lysine acetyltransferase)
- FOXF1 (forkhead box F1)
- GH1 (growth hormone 1)
- GRM1 (glutamate metabotropic receptor 1)
- HDAC2 (histone deacetylase 2)
- MYC (MYC proto-oncogene, bHLH transcription factor)
- SHOX2 (SHOX homeobox 2)
- CHRD (chordin)
- STAG1 (STAG1 cohesin complex component)
- CTCF (CCCTC-binding factor)
- STAG2 (STAG2 cohesin complex component)
- PDS5B (PDS5 cohesin associated factor B)
- MAU2 (MAU2 sister chromatid cohesion factor)
- AFF4 (ALF transcription elongation factor 4)
- ANKRD11 (ankyrin repeat domain 11)
- DYM (dymeclin)
- PHIP (PHIP subunit of CUL4-Ring ligase complex)
- EPS15L1 (epidermal growth factor receptor pathway substrate 15 like 1)
- GALNT14 (polypeptide N-acetylgalactosaminyltransferase 14)
- GSC (goosecoid homeobox)
- NIPBL-DT (NIPBL divergent transcript)

Disease: Cornelia De Lange Syndrome
UMLS: C0270972
